PMC4893630-srep27357-s5.xls-GO MF Down Regulated B2-Unnamed 8
Homo sapiens, Enrichr library Rummagene signatures

Study: PMC4893630
Set type: gene sets mined from supplementary tables of open-access papers
Resource: https://rummagene.com/

Labelled down (13):
- A1CF (APOBEC1 complementation factor)
- CHDH (choline dehydrogenase)
- ENGASE (endo-beta-N-acetylglucosaminidase)
- FUT8 (fucosyltransferase 8)
- GHSR (growth hormone secretagogue receptor)
- MFGE8 (milk fat globule EGF and factor V/VIII domain containing)
- NTSR2 (neurotensin receptor 2)
- PDE10A (phosphodiesterase 10A)
- PHF2 (PHD finger protein 2)
- PIAS4 (protein inhibitor of activated STAT 4)
- SEMA6A (semaphorin 6A)
- SLC11A2 (solute carrier family 11 member 2)
- STK3 (serine/threonine kinase 3)
